Pathway: UDP-galactose biosynthesis (salvage pathway from galactose using UDP-glucose)
Species: Mus musculus
Database: MouseCyc, ConsensusPathDB

Genes (5):
Gale, Galk1, Galk2, Galt, Ugp2
